# thymidine phosphorylase activity

Organism: Macaca mulatta
Source: Gene Ontology annotations
Aspect: molecular function
Evidence codes: IEA electronic annotation

Catalysis of the reaction: thymidine + phosphate = thymine + 2-deoxy-D-ribose 1-phosphate.

Genes annotated directly (3):
- UPP2 (uridine phosphorylase 2): enables, IEA
- UPP1 (uridine phosphorylase 1): enables, IEA
- LOC716161: enables, IEA

Identifier: GO:0009032
Parent terms: is a pyrimidine-nucleoside phosphorylase activity
